Organism: Caenorhabditis elegans
Source: Gene Ontology annotations
Aspect: biological process
Evidence codes: IEA electronic annotation

Genes annotated directly: involved in, IEA (6):
- glt-5
- glt-7
- glt-4
- glt-6
- glt-1
- glt-3

Further genes annotated to more specific terms (14):
sfxn-1.4, mfsd-12, snf-1, C09E8.1, sfxn-2, unc-47, ctns-1, sfxn-1.5, sfxn-1.3, sfxn-1.1, snf-10, sfxn-1.2, snf-6, snf-12

GO term: neutral amino acid transport
The directed movement of neutral amino acids, amino acids with no net charge, into, out of or within a cell, or between cells, by means of some agent such as a transporter or pore.
Identifier: GO:0015804
Parent terms: is a amino acid transport
Child terms with annotated genes: L-cystine transport (1); glycine transport (6); serine transport (6); neutral amino acid transmembrane export from vacuole (1); L-cysteine transport (1)
